Organism: Homo sapiens
Source: Harmonizome dataset GeneRIF Biological Term Annotations
Set type: biological term
Association: gene-biological term associations from literature-supported statements describing functions of genes
Measurement: association by literature curation

Genes (8):
- ADRA2C (adrenoceptor alpha 2C)
- C3 (complement C3)
- CFH (complement factor H)
- CR2 (complement C3d receptor 2)
- ICAM1 (intercellular adhesion molecule 1)
- MTHFR (methylenetetrahydrofolate reductase)
- NOS3 (nitric oxide synthase 3)
- PLG (plasminogen)

Set: sbi
